Rcc2
Mus musculus, miEAA, NPInter mature

microRNAs (3):
mmu-miR-1197-3p, mmu-miR-679-5p, mmu-miR-702-3p
